# fatty acid synthase activity (GO:0004312)

Organism: Caenorhabditis elegans
Source: WormEnrichr library GO Molecular Function 2018
Set type: genes annotated to a Gene Ontology molecular function

Genes (10):
elo-1, elo-2, elo-3, elo-4, elo-5, elo-6, elo-7, elo-8, elo-9, mcat-1
